Organism: Pseudomonas aeruginosa PAO1
Source: Gene Ontology annotations
Aspect: molecular function
Evidence codes: IEA electronic annotation

Genes annotated directly (1):
- PA4866 (hypothetical protein): enables, IEA

Further genes annotated to more specific terms (2):
argA, argJ

GO term: L-amino-acid N-acetyltransferase activity
Catalysis of the reaction: acetyl-CoA + a L-amino acid = CoA + an N-acetyl-L-amino-acid. In some cases other acetyl containing molecules can be used as donor.
Identifier: GO:0140085
Parent terms: is a amino acid acyltransferase activity
Child terms with annotated genes: L-glutamate N-acetyltransferase activity, acting on acetyl-CoA as donor (2); L-glutamate N-acetyltransferase activity, acting on acetyl-L-ornithine as donor (2)
